# Atrophic acne scar

Organism: Homo sapiens
Source: DisGeNET, all sources
Class: Disease or Syndrome

Score below 0.1, mostly text-mined (13):
STS EGF ELN MSMB PSPN PSPH REG1A STXBP3 RIDA PYCARD BPIFA2 SMIM10L2A SMIM10L2B

UMLS: C1274728
